Gene set: 18347175-TableS4.1
Species: Homo sapiens
Database: Enrichr library GeneSigDB
Study: PMID:18347175
Set type: gene signatures transcribed from tables of published papers
Resource: https://pubmed.ncbi.nlm.nih.gov/22110038/

Genes (20):
ITGB4 NPY1R PKIB ZBTB44 FMO5 PRC1 CCNB2 SH3D19 ARV1 PCM1 MMP1 RRM2 STC2 PER3 LZTFL1 GABARAP FCGBP TK1 OTUD7B CRIM1
